Disease: hypophosphatemia
Species: Xenopus laevis
Database: Alliance of Genome Resources disease annotations
Description: A phosphorus metabolism disease that is characterized by hypophosphatemia and the symptoms of osteomalacia including bone pain, skeletal deformities and osteoarthritis.
Identifier: DOID:0050336
Synonyms: hypophosphatemias
Parent terms: is a phosphorus metabolism disease
Child terms with annotated genes: hypophosphatemic nephrolithiasis/osteoporosis (2); Hypophosphatemic Rickets (13); Familial Hypophosphatemia (13)
Evidence codes: IEA electronic annotation

Associated genes (4):
- fgf23.2.L (fibroblast growth factor 23, gene 2 L homeolog): implicated via orthology, IEA based on FGF23 (Hsa)
- fgf23.2.S (fibroblast growth factor 23, gene 2 S homeolog): implicated via orthology, IEA based on FGF23 (Hsa)
- fgf23.L (fibroblast growth factor 23, gene 1 L homeolog): implicated via orthology, IEA based on FGF23 (Hsa)
- fgf23.S (fibroblast growth factor 23, gene 1 S homeolog): implicated via orthology, IEA based on FGF23 (Hsa)

Further genes annotated to more specific terms (11):
- slc34a3.L (solute carrier family 34 (type II sodium/phosphate cotransporter), member 3 L homeolog)
- nherf1.L (NHERF family PDZ scaffold protein 1 L homeolog)
- fam20c.L (family with sequence similarity 20 member C L homeolog)
- clcn5.L (chloride channel, voltage-sensitive 5 L homeolog)
- fgf2.L (fibroblast growth factor 2 L homeolog)
- slc34a3.S (solute carrier family 34 (type II sodium/phosphate cotransporter), member 3 S homeolog)
- phex.L (phosphate regulating endopeptidase X-linked L homeolog)
- nherf1.S (NHERF family PDZ scaffold protein 1S homeolog)
- fgf2.S (fibroblast growth factor 2 S homeolog)
- fam20c.S (family with sequence similarity 20 member C S homeolog)
- phex.S (phosphate regulating endopeptidase X-linked S homeolog)
